Organism: Caenorhabditis elegans
Source: WormEnrichr library GO Biological Process 2018
Set type: genes annotated to a Gene Ontology biological process

Genes (19):
C14B9.10, clk-1, cox-10, cox-6A, dhgd-1, let-721, mppb-1, nduf-7, ndus-8, nduv-2, nuo-1, nuo-5, sdha-1, sdha-2, sdhb-1, T02H6.11, T27E9.2, ucr-1, Y116A8C.30

Gene set: cellular respiration (GO:0045333)
